Therapeutic Target Database, literature-reported target

Drugs by highest clinical status
Investigative: 3r-Hydroxydecanoyl-Coa (inhibitor); Nicotinamide-Adenine-Dinucleotide (inhibitor)

Function: Bifunctional enzymeacting on the peroxisomal beta- oxidation pathway for fatty acids. Catalyzes the formation of 3- ketoacyl-CoA intermediates from both straight-chain and 2-methyl- branched-chain fatty acids.
Class: Short-chain dehydrogenases reductase
Synonyms: MFE-2; HSD17B4; DBP; D-bifunctional protein; 17-beta-hydroxysteroid dehydrogenase 4; 17-beta-HSD 4; 17 beta-hydroxysteroid dehydrogenase type 4
Gene: HSD17B4
Target: Estradiol 17 beta-dehydrogenase 4 (HSD17B4)
